Gene list: transmembrane receptor protein tyrosine kinase adaptor activity
Species: Homo sapiens
Database: Harmonizome dataset GO Molecular Function Annotations
Description: The binding activity of a molecule that brings together a transmembrane receptor protein tyrosine kinase and one or more other molecules, permitting them to function in a coordinated way. (Gene Ontology, GO_0005068)
Link: http://amigo.geneontology.org/amigo/term/GO:0005068
Set type: molecular function
Association: gene-molecular function associations from curated gene annotations
Measurement: association by literature curation

Genes (9):
PIK3R1 TRAT1 IRS1 BLNK SH2B2 SHC1 DOK2 GAB2 FRS2
